Relations of Homo sapiens DTD2 in MSigDB transcription factor motif sets, through Pathway Commons

DTD2 has its expression controlled by ATF3; CEBPD; CUX1; ITGAL; POU2F1; RXRA.